GO term: small conductance calcium-activated potassium channel activity
Species: Sus scrofa
Database: Gene Ontology annotations
Description: Enables the transmembrane transfer of potassium by a channel with a unit conductance of 2 to 20 picoSiemens that opens in response to stimulus by internal calcium ions. Small conductance calcium-activated potassium channels are more sensitive to calcium than are large conductance calcium-activated potassium channels. Transport by a channel involves catalysis of facilitated diffusion of a solute (by an energy-independent process) involving passage through a transmembrane aqueous pore or channel, without evidence for a carrier-mediated mechanism.
Identifier: GO:0016286
Synonyms: SK calcium-activated potassium channel activity; SK KCa channels; small conductance KCa channels
Parent terms: is a calcium-activated potassium channel activity
Aspect: molecular function
Evidence codes: IBA biological aspect of ancestor; IEA electronic annotation

Genes annotated directly (4):
- KCNN1 (potassium calcium-activated channel subfamily N member 1): enables, IEA; IBA
- KCNN2 (potassium calcium-activated channel subfamily N member 2): enables, IEA; IBA
- KCNN3 (potassium calcium-activated channel subfamily N member 3): enables, IEA; IBA
- KCNN4 (potassium calcium-activated channel subfamily N member 4): enables, IEA
